Organism: Mus musculus
Source: Gene Ontology annotations (part 2 of 4)
Aspect: biological process
Evidence codes: IBA biological aspect of ancestor; IC inferred by curator; IDA direct assay; IEA electronic annotation; IGI genetic interaction; IMP mutant phenotype; IPI physical interaction; ISA sequence alignment; ISO sequence orthology; ISS sequence or structural similarity; RCA reviewed computational analysis; TAS traceable author statement

Genes annotated directly, continued:
- Or9g19: acts upstream of or within, ISA PMID:14611657 | involved in, IEA; IBA
- Or4f52: acts upstream of or within, ISA PMID:14611657 | involved in, IEA
- Or6c217: acts upstream of or within, ISA PMID:14611657 | involved in, IEA
- Or6c3b: acts upstream of or within, ISA PMID:14611657 | involved in, IEA
- Or8h7: acts upstream of or within, ISA PMID:14611657 | involved in, IEA; IBA
- Or8b12i: acts upstream of or within, ISA PMID:14611657 | involved in, IEA
- Or1e1f: acts upstream of or within, ISA PMID:14611657 | involved in, IEA
- Or8b44: acts upstream of or within, ISA PMID:14611657 | involved in, IEA; IBA
- Or14c39 (olfactory receptor family 14 subfamily C member 39): acts upstream of or within, ISA PMID:14611657 | involved in, IEA
- Or2ag19: acts upstream of or within, ISA PMID:14611657 | involved in, IEA
- Or51q1c: acts upstream of or within, ISA PMID:14611657 | involved in, IEA
- Or5p69 (olfactory receptor family 5 subfamily P member 69): acts upstream of or within, ISA PMID:14611657 | involved in, IEA
- Or2av9: acts upstream of or within, ISA PMID:14611657 | involved in, IEA
- Or5p1: acts upstream of or within, ISA PMID:14611657 | involved in, IEA
- Or5d38: acts upstream of or within, ISA PMID:14611657 | involved in, IEA; IBA
- Or12j2: acts upstream of or within, ISA PMID:14611657 | involved in, IEA
- Or51k2: acts upstream of or within, ISA PMID:14611657 | involved in, IEA
- Or7g12: acts upstream of or within, ISA PMID:14611657 | involved in, IEA
- Or2a5: acts upstream of or within, ISA PMID:14611657 | involved in, IEA
- Or5d46: acts upstream of or within, ISA PMID:14611657 | involved in, IEA; IBA
- Or8k23: acts upstream of or within, ISA PMID:14611657 | involved in, IEA; IBA
- Or6c33: acts upstream of or within, ISA PMID:14611657 | involved in, IEA
- Or8s5: acts upstream of or within, ISA PMID:14611657 | involved in, IEA
- Or51v14: acts upstream of or within, ISA PMID:14611657 | involved in, IEA
- Or8k27: acts upstream of or within, ISA PMID:14611657 | involved in, IEA; IBA
- Or1j12: acts upstream of or within, ISA PMID:14611657 | involved in, IEA
- Or8b54: acts upstream of or within, ISA PMID:14611657 | involved in, IEA; IBA
- Or1j14: acts upstream of or within, ISA PMID:14611657 | involved in, IEA
- Or5w11 (olfactory receptor family 5 subfamily W member 11): acts upstream of or within, ISA PMID:14611657 | involved in, IEA
- Gipc1: acts upstream of or within, TAS PMID:11342430
- Or8c8: acts upstream of or within, ISA PMID:14611657 | involved in, IEA; IBA
- Or8i2 (olfactory receptor family 8 subfamily I member 2): acts upstream of or within, ISA PMID:14611657 | involved in, IEA; IBA
- Or2b11: acts upstream of or within, ISA PMID:14611657 | involved in, IEA
- Rgs14: acts upstream of or within, TAS PMID:11342430
- Or52p2: acts upstream of or within, ISA PMID:14611657 | involved in, IEA
- Or51d1: acts upstream of or within, ISA PMID:14611657 | involved in, IEA
- Or6b2b: acts upstream of or within, ISA PMID:14611657 | involved in, IEA
- Or6c69b: acts upstream of or within, ISA PMID:14611657 | involved in, IEA
- Or5g9: acts upstream of or within, ISA PMID:14611657 | involved in, IEA
- Or4s2b: acts upstream of or within, ISA PMID:14611657 | involved in, IEA
- Or9i14: acts upstream of or within, ISA PMID:14611657 | involved in, IEA; IBA
- Or6z3: acts upstream of or within, ISA PMID:14611657 | involved in, IEA
- Or13a19: acts upstream of or within, ISA PMID:14611657 | involved in, IEA
- Or5m3b (olfactory receptor family 5 subfamily M member 3B): acts upstream of or within, ISA PMID:14611657 | involved in, IEA; IBA
- Or8g24: acts upstream of or within, ISA PMID:14611657 | involved in, IEA; IBA
- Or52h9: acts upstream of or within, ISA PMID:14611657 | involved in, IEA
- Taar3: acts upstream of or within, RCA PMID:15718104 | involved in, IEA; IBA
- Or4d10c: acts upstream of or within, ISA PMID:14611657 | involved in, IEA
- Or4k1 (olfactory receptor family 4 subfamily K member 1): acts upstream of or within, ISA PMID:14611657 | involved in, IEA
- Htr4: involved in, IDA (part of maintenance of gastrointestinal epithelium; part of mucus secretion) PMID:33299969; IEA
- Taar5: acts upstream of or within, RCA PMID:15718104 | involved in, IEA; IBA
- Or4c52 (olfactory receptor family 4 subfamily C member 52): acts upstream of or within, ISA PMID:14611657 | involved in, IEA
- Or55b10: acts upstream of or within, ISA PMID:14611657 | involved in, IEA
- Gpr158: acts upstream of or within, IDA PMID:22689652; IGI with Rgs7 PMID:22689652 | involved in, IDA PMID:25792749; IEA; ISO
- Grk2: acts upstream of or within, IDA PMID:14712229 | involved in, IBA; ISO
- Or51v8 (olfactory receptor family 51 subfamily V member 8): acts upstream of or within, ISA PMID:14611657 | involved in, IEA
- Or11m3: acts upstream of or within, ISA PMID:14611657 | involved in, IEA
- Or5an11: acts upstream of or within, ISA PMID:14611657 | involved in, IEA
- Vav1: acts upstream of or within, IGI with Prex1 (occurs in neutrophil) PMID:21178006; IGI with Rac1 (occurs in neutrophil) PMID:21178006; IGI with Rac2 (occurs in neutrophil) PMID:21178006
- Or52e15: acts upstream of or within, ISA PMID:14611657 | involved in, IEA
- Or1n1b: acts upstream of or within, ISO PMID:14611657 | involved in, IEA
- Plppr4: acts upstream of, IMP PMID:19766573
- Or10w1: acts upstream of or within, ISA PMID:14611657 | involved in, IEA
- Or1e35 (olfactory receptor family 1 subfamily E member 35): acts upstream of or within, ISA PMID:14611657 | involved in, IEA
- Or13a17: acts upstream of or within, ISA PMID:14611657 | involved in, IEA
- Or8b48: acts upstream of or within, ISA PMID:14611657 | involved in, IEA; IBA
- Or4f7: acts upstream of or within, ISO PMID:14611657 | involved in, IEA
- Or2z8: acts upstream of or within, ISA PMID:14611657 | involved in, IEA
- Or51i1: acts upstream of or within, ISA PMID:14611657 | involved in, IEA
- Or1p1: acts upstream of or within, ISA PMID:14611657 | involved in, IEA
- Or2ak7 (olfactory receptor family 2 subfamily AK member 7): acts upstream of or within, ISA PMID:14611657 | involved in, IEA
- Or5al1: acts upstream of or within, ISA PMID:14611657 | involved in, IEA; IBA
- Or4p20: acts upstream of or within, ISA PMID:14611657 | involved in, IEA
- Or8k3b: acts upstream of or within, ISA PMID:14611657 | involved in, IEA; IBA
- Or2w3: acts upstream of or within, ISA PMID:14611657 | involved in, IEA
- Or4m1: acts upstream of or within, ISA PMID:14611657 | involved in, IEA
- Or5l14 (olfactory receptor family 5 subfamily L member 14): acts upstream of or within, ISA PMID:14611657 | involved in, IEA; IBA
- Or4k40: acts upstream of or within, ISA PMID:14611657 | involved in, IEA
- Or1o4: acts upstream of or within, ISA PMID:14611657 | involved in, IEA
- Or4d10b: acts upstream of or within, ISA PMID:14611657 | involved in, IEA
- Or8k16 (olfactory receptor family 8 subfamily K member 16): acts upstream of or within, ISA PMID:14611657 | involved in, IEA; IBA
- Or2ag2b: acts upstream of or within, ISA PMID:14611657 | involved in, IEA
- Or5h25: acts upstream of or within, ISA PMID:14611657 | involved in, IEA
- Or2b6: acts upstream of or within, ISA PMID:14611657 | involved in, IEA
- Or12k7: acts upstream of or within, ISA PMID:14611657 | involved in, IEA
- F2: involved in, IDA (occurs in type B pancreatic cell; positively regulates insulin secretion) PMID:26742564; IMP (occurs in type B pancreatic cell; positively regulates insulin secretion) PMID:26742564
- Or5o1: acts upstream of or within, ISA PMID:14611657 | involved in, IEA
- Or12k8: acts upstream of or within, ISA PMID:14611657 | involved in, IEA
- Or5ac15: acts upstream of or within, ISA PMID:14611657 | involved in, IEA
- Or5b99: acts upstream of or within, ISA PMID:14611657 | involved in, IEA; IBA
- Or2w4: acts upstream of or within, ISA PMID:14611657 | involved in, IEA
- Rgs16: acts upstream of or within, TAS PMID:11342430 | involved in, IDA PMID:10373502; IEA
- Or2y1: acts upstream of or within, ISA PMID:14611657 | involved in, IEA
- Or6c35: acts upstream of or within, ISA PMID:14611657 | involved in, IEA
- Or10g9b: acts upstream of or within, ISA PMID:14611657 | involved in, IEA
- Or7e166: acts upstream of or within, ISA PMID:14611657 | involved in, IEA
- Or10a49: acts upstream of or within, ISA PMID:14611657 | involved in, IEA
- Or2y1d: acts upstream of or within, ISA PMID:14611657 | involved in, IEA
- Or4x6: acts upstream of or within, ISA PMID:14611657 | involved in, IEA
- Or5ac20 (olfactory receptor family 5 subfamily AC member 20): acts upstream of or within, ISA PMID:14611657 | involved in, IEA
- Or5aq1: acts upstream of or within, ISA PMID:14611657 | involved in, IEA
- S1pr5: acts upstream of or within, TAS PMID:11443127 | involved in, IEA
- Or5b101 (olfactory receptor family 5 subfamily B member 101): acts upstream of or within, ISA PMID:14611657 | involved in, IEA; IBA
- Or4g7: acts upstream of or within, ISA PMID:14611657 | involved in, IEA
- Or8g26: acts upstream of or within, ISA PMID:14611657 | involved in, IEA; IBA
- Or14j7: acts upstream of or within, ISA PMID:14611657 | involved in, IEA
- Or9k2: acts upstream of or within, ISA PMID:14611657 | involved in, IEA
- Or6z5: acts upstream of or within, ISA PMID:14611657 | involved in, IEA
- Or10g3: acts upstream of or within, ISA PMID:14611657 | involved in, IEA
- Or8g32: acts upstream of or within, ISA PMID:14611657 | involved in, IEA; IBA
- Taar7d (trace amine-associated receptor 7D): acts upstream of or within, RCA PMID:15718104 | involved in, IEA; IBA
- Or4c122: acts upstream of or within, ISA PMID:14611657 | involved in, IEA
- Or52ae7: acts upstream of or within, ISA PMID:14611657 | involved in, IEA
- Or5w18: acts upstream of or within, ISA PMID:14611657 | involved in, IEA
- Or4d11: acts upstream of or within, ISA PMID:14611657 | involved in, IEA
- Or6z6 (olfactory receptor family 6 subfamily Z member 6): acts upstream of or within, ISA PMID:14611657 | involved in, IEA
- Or5bh3: acts upstream of or within, ISA PMID:14611657 | involved in, IEA; IBA
- Or4f56: acts upstream of or within, ISA PMID:14611657 | involved in, IEA
- Or5b12: acts upstream of or within, ISA PMID:14611657 | involved in, IEA; IBA
- Or4f58: acts upstream of or within, ISA PMID:14611657 | involved in, IEA
- Or4f6: acts upstream of or within, ISA PMID:14611657 | involved in, IEA
- Or2g25: acts upstream of or within, ISA PMID:14611657 | involved in, IEA
- Or10a3n (olfactory receptor family 10 subfamily A member 3N): acts upstream of or within, ISA PMID:14611657 | involved in, IEA
- Or5w19: acts upstream of or within, ISA PMID:14611657 | involved in, IEA
- Or4b12: acts upstream of or within, ISA PMID:14611657 | involved in, IEA
- Or5bb10: acts upstream of or within, ISA PMID:14611657 | involved in, IEA
- Or2a20: acts upstream of or within, ISA PMID:14611657 | involved in, IEA
- Or51g2: acts upstream of or within, ISA PMID:14611657 | involved in, IEA
- Or4f14: acts upstream of or within, ISA PMID:14611657 | involved in, IEA
- Or9e1: acts upstream of or within, ISA PMID:14611657 | involved in, IEA
- Or51a8: acts upstream of or within, ISA PMID:14611657 | involved in, IEA
- Or4c118: acts upstream of or within, ISA PMID:14611657 | involved in, IEA
- Or14j1: acts upstream of or within, ISO PMID:14611657 | involved in, IEA
- Gnat1: acts upstream of or within, IDA PMID:14712229; IMP PMID:15073279; IMP PMID:17881533 | involved in, IEA
- Or14c40: acts upstream of or within, ISA PMID:14611657 | involved in, IEA
- Rgs7: acts upstream of or within, TAS PMID:11342430; IDA PMID:15897264 | involved in, IDA PMID:25792749; IEA; IBA; ISO
- Plce1: involved in, IBA; ISO
- Or6n2: acts upstream of or within, ISA PMID:14611657 | involved in, IEA
- Or4k6: acts upstream of or within, ISA PMID:14611657 | involved in, IEA
- Or8k37: acts upstream of or within, ISA PMID:14611657 | involved in, IEA; IBA
- Or5ak25: acts upstream of or within, ISO PMID:14611657 | involved in, IEA; IBA
- Or2y6: acts upstream of or within, ISA PMID:14611657 | involved in, IEA
- Or51l14: acts upstream of or within, ISA PMID:14611657 | involved in, IEA
- Or4b1b: acts upstream of or within, ISA PMID:14611657 | involved in, IEA
- Or12d13: acts upstream of or within, ISA PMID:14611657 | involved in, IEA
- Or6b3: acts upstream of or within, ISA PMID:14611657 | involved in, IEA
- Or2b4: acts upstream of or within, ISA PMID:14611657 | involved in, IEA
- Gnai1: acts upstream of or within, TAS PMID:2508088 | involved in, IMP PMID:18096703; IMP (occurs in type B pancreatic cell; negatively regulates insulin secretion) PMID:26075576; IEA; ISS; 1 more
- Gnas: acts upstream of or within, TAS PMID:2508088 | involved in, IEA; ISO
- Or5bw2: acts upstream of or within, ISA PMID:14611657 | involved in, IEA
- Taar9: acts upstream of or within, RCA PMID:15718104 | involved in, IDA PMID:34600890; IDA PMID:35177711; IEA; IBA
- Or52n2: acts upstream of or within, ISA PMID:14611657 | involved in, IEA
- Or5i1: acts upstream of or within, ISO PMID:14611657 | involved in, IEA; IBA
- Or3a1c (olfactory receptor family 3 subfamily A member 1C): acts upstream of or within, ISO PMID:14611657 | involved in, IEA
- Or2v1: acts upstream of or within, ISA PMID:14611657 | involved in, IEA
- Or8u10: acts upstream of or within, ISA PMID:14611657 | involved in, IEA; IBA
- Or51q1: acts upstream of or within, ISA PMID:14611657 | involved in, IEA
- Or2l13 (olfactory receptor family 2 subfamily L member 13): acts upstream of or within, ISA PMID:14611657 | involved in, IEA
- Or9g3: acts upstream of or within, ISA PMID:14611657 | involved in, IEA; IBA
- Or8g4: acts upstream of or within, ISA PMID:14611657 | involved in, IEA; IBA
- Or52r1c: acts upstream of or within, ISA PMID:14611657 | involved in, IEA
- Or9q2: acts upstream of or within, ISA PMID:14611657 | involved in, IEA; IBA
- Or5ac16: acts upstream of or within, ISA PMID:14611657 | involved in, IEA
- Or5d14: acts upstream of or within, ISA PMID:14611657 | involved in, IEA; IBA
- Or4k77: acts upstream of or within, ISA PMID:14611657 | involved in, IEA
- Or12e10: acts upstream of or within, ISA PMID:14611657 | involved in, IEA
- Or52s6: acts upstream of or within, ISA PMID:14611657 | involved in, IEA
- Or10d1: acts upstream of or within, ISA PMID:14611657 | involved in, IEA
- Or5af2: acts upstream of or within, ISA PMID:14611657 | involved in, IEA
- Or4l15: acts upstream of or within, ISA PMID:14611657 | involved in, IEA
- Or2ak4: acts upstream of or within, ISA PMID:14611657 | involved in, IEA
- Or52a33: acts upstream of or within, ISA PMID:14611657 | involved in, IEA
- Or10ag56: acts upstream of or within, ISA PMID:14611657 | involved in, IEA
- Or2y1b: acts upstream of or within, ISA PMID:14611657 | involved in, IEA
- Or52b4: acts upstream of or within, ISA PMID:14611657 | involved in, IEA
- Or4k41 (olfactory receptor family 4 subfamily K member 41): acts upstream of or within, ISA PMID:14611657 | involved in, IEA
- Or4n5: acts upstream of or within, ISA PMID:14611657 | involved in, IEA
- Or9s18 (olfactory receptor family 9 subfamily S member 18): acts upstream of or within, ISA PMID:14611657 | involved in, IEA
- Or13a1: acts upstream of or within, ISA PMID:14611657 | involved in, IEA
- Baiap3: acts upstream of or within, ISO
- Or5d41: acts upstream of or within, ISA PMID:14611657 | involved in, IEA; IBA
- Or2a54: acts upstream of or within, ISA PMID:14611657 | involved in, IEA
- Or4d5: acts upstream of or within, ISA PMID:14611657 | involved in, IEA
- Or6c208: acts upstream of or within, ISA PMID:14611657 | involved in, IEA
- Or4c101: acts upstream of or within, ISA PMID:14611657 | involved in, IEA
- Gnaz: acts upstream of or within, TAS PMID:2508088 | involved in, IEA
- Grm6: involved in, TAS PMID:10842024; IEA
- Or8c11: acts upstream of or within, ISA PMID:14611657 | involved in, IEA; IBA
- Or5b109: acts upstream of or within, ISA PMID:14611657 | involved in, IEA; IBA
- Or8g27: acts upstream of or within, ISA PMID:14611657 | involved in, IEA; IBA
- Or52e3: acts upstream of or within, ISA PMID:14611657 | involved in, IEA
- Or56a4: acts upstream of or within, ISA PMID:14611657 | involved in, IEA
- Or1m1: acts upstream of or within, ISA PMID:14611657 | involved in, IEA
- Scn11a: involved in, IMP PMID:18096591
- Or2m12: acts upstream of or within, ISA PMID:14611657 | involved in, IEA
- Or5k1 (olfactory receptor family 5 subfamily K member 1): acts upstream of or within, ISA PMID:14611657 | involved in, IEA
- Or10q12 (olfactory receptor family 10 subfamily Q member 12): acts upstream of or within, ISA PMID:14611657 | involved in, IEA
- Or6k14: acts upstream of or within, ISA PMID:14611657 | involved in, IEA
- Or4k35: acts upstream of or within, ISA PMID:14611657 | involved in, IEA
- Gprc5d: acts upstream of or within, ISA PMID:11311935 | involved in, IEA
- Or52ac1 (olfactory receptor family 52 subfamily AC member 1): acts upstream of or within, ISA PMID:14611657 | involved in, IEA
- Or4c112: acts upstream of or within, ISA PMID:14611657 | involved in, IEA
- Edn1: acts upstream of or within, TAS PMID:11546805 | involved in, IEA; ISO
- Or6b2: acts upstream of or within, ISA PMID:14611657 | involved in, IEA
- Or52d13: acts upstream of or within, ISA PMID:14611657 | involved in, IEA
- Or56b1b: acts upstream of or within, ISA PMID:14611657 | involved in, IEA
- Or6c5: acts upstream of or within, ISA PMID:14611657 | involved in, IEA
- Or6c75: acts upstream of or within, ISA PMID:14611657 | involved in, IEA
- Or13e8: acts upstream of or within, ISS PMID:10452948; ISA PMID:14611657 | involved in, IEA
- Or10h1b: acts upstream of or within, ISO PMID:14611657 | involved in, IEA
- Or6n1: acts upstream of or within, ISA PMID:14611657 | involved in, IEA
- Or1ad1: acts upstream of or within, ISA PMID:14611657 | involved in, IEA
- Or5b94: acts upstream of or within, ISA PMID:14611657 | involved in, IEA
- Or6d13: acts upstream of or within, ISA PMID:14611657 | involved in, IEA
- Or11i1 (olfactory receptor family 11 subfamily I member 1): acts upstream of or within, ISA PMID:14611657 | involved in, IEA
- Or52n20: acts upstream of or within, ISA PMID:14611657 | involved in, IEA
- Or5p54: acts upstream of or within, ISA PMID:14611657 | involved in, IEA; IBA
- Adcyap1r1: acts upstream of or within, TAS PMID:9729410 | involved in, IEA
- Rgs11: acts upstream of or within, TAS PMID:11342430 | involved in, IEA; IBA
- Or10al2: acts upstream of or within, ISA PMID:14611657 | involved in, IEA
- Or2t45 (olfactory receptor family 2 subfamily T member 45): acts upstream of or within, ISA PMID:14611657 | involved in, IEA
- Or7d11: acts upstream of or within, ISA PMID:14611657 | involved in, IEA
- Or52r1b: acts upstream of or within, ISA PMID:14611657 | involved in, IEA
- Or8g28: acts upstream of or within, ISA PMID:14611657 | involved in, IEA; IBA
- Or51a24: acts upstream of or within, ISA PMID:14611657 | involved in, IEA
- Or2y1e: acts upstream of or within, ISA PMID:14611657 | involved in, IEA
- Or52ad1: acts upstream of or within, ISA PMID:14611657 | involved in, IEA
- Or2n1b: acts upstream of or within, ISA PMID:14611657 | involved in, IEA
- Or6c203: acts upstream of or within, ISA PMID:14611657 | involved in, IEA
- Or4p23: acts upstream of or within, ISA PMID:14611657 | involved in, IEA
- Or10d4b: acts upstream of or within, ISA PMID:14611657 | involved in, IEA
- Or10aa1: acts upstream of or within, ISA PMID:14611657 | involved in, IEA
- Or13a24 (olfactory receptor family 13 subfamily A member 24): acts upstream of or within, ISA PMID:14611657 | involved in, IEA
- Or8g33: acts upstream of or within, ISA PMID:14611657 | involved in, IEA; IBA
- Or7e175: acts upstream of or within, ISA PMID:14611657 | involved in, IEA
- Or8c15: acts upstream of or within, ISA PMID:14611657 | involved in, IEA; IBA
- Or1l4: acts upstream of or within, ISA PMID:14611657 | involved in, IEA
- Or6c212: acts upstream of or within, ISA PMID:14611657 | involved in, IEA
- Or5an1b: acts upstream of or within, ISA PMID:14611657 | involved in, IEA
- Or10d3: acts upstream of or within, ISA PMID:14611657 | involved in, IEA
- Or1ak2: acts upstream of or within, ISA PMID:14611657 | involved in, IEA
- Or8c13: acts upstream of or within, ISA PMID:14611657 | involved in, IEA; IBA
- Or8h9: acts upstream of or within, ISA PMID:14611657 | involved in, IEA; IBA
- Or6c2 (olfactory receptor family 6 subfamily C member 2): acts upstream of or within, ISA PMID:14611657 | involved in, IEA
- Or5w8: acts upstream of or within, ISA PMID:14611657 | involved in, IEA
- Or5e1: acts upstream of or within, ISA PMID:14611657 | involved in, IEA
- Or4n4b (olfactory receptor family 4 subfamily N member 4B): acts upstream of or within, ISA PMID:14611657 | involved in, IEA
- Or8k41: acts upstream of or within, ISA PMID:14611657 | involved in, IEA; IBA
- Or4c117 (olfactory receptor family 4 subfamily C member 117): acts upstream of or within, ISA PMID:14611657 | involved in, IEA
- Gpr75: involved in, IDA PMID:17001303; IMP PMID:23979485; IEA; IBA
- Apela: involved in, ISS; ISO
- Ramp3: acts upstream of or within, IPI with Adm PMID:10854696 | involved in, IBA
- Or6s1: acts upstream of or within, ISA PMID:14611657 | involved in, IEA
- Or4g16: acts upstream of or within, ISA PMID:14611657 | involved in, IEA
- Or51b6: acts upstream of or within, ISA PMID:14611657 | involved in, IEA
- Or6x1: acts upstream of or within, ISA PMID:14611657 | involved in, IEA
- Or4k15b: acts upstream of or within, ISA PMID:14611657 | involved in, IEA
- Or2r11: acts upstream of or within, ISA PMID:14611657 | involved in, IEA
- Apln: acts upstream of or within, ISO PMID:9792798
- Gpr4: acts upstream of or within, IDA PMID:17145776; IMP PMID:17145776 | involved in, IEA
- Or51a5: acts upstream of or within, ISA PMID:14611657 | involved in, IEA
- Or4c125 (olfactory receptor family 4 subfamily C member 125): acts upstream of or within, ISA PMID:14611657 | involved in, IEA
- Fpr3: acts upstream of or within, IDA PMID:12470609 | involved in, IEA
- Igf2r: involved in, ISO; IEA
- Or11h7: acts upstream of or within, ISA PMID:14611657 | involved in, IEA
- Or13c3: acts upstream of or within, ISA PMID:14611657 | involved in, IEA
- Or4c127 (olfactory receptor family 4 subfamily C member 127): acts upstream of or within, ISA PMID:14611657 | involved in, IEA
- Or7e170: acts upstream of or within, ISA PMID:14611657 | involved in, IEA
- Or5b119: acts upstream of or within, ISA PMID:14611657 | involved in, IEA; IBA
- Or9s15: acts upstream of or within, ISA PMID:14611657 | involved in, IEA
- Gna13: acts upstream of or within, TAS PMID:9305907; ISA PMID:2508088; ISO PMID:29453251 | involved in, IEA; ISO
- Or5be3: acts upstream of or within, ISA PMID:14611657 | involved in, IEA
- Or5b104: acts upstream of or within, ISA PMID:14611657 | involved in, IEA; IBA
- Or6z1: acts upstream of or within, ISA PMID:14611657 | involved in, IEA
- Or10p22: acts upstream of or within, ISA PMID:14611657 | involved in, IEA
- Or5h19: acts upstream of or within, ISA PMID:14611657 | involved in, IEA
- Or6d14: acts upstream of or within, ISA PMID:14611657 | involved in, IEA
- Taar4: acts upstream of or within, RCA PMID:15718104 | involved in, IEA; IBA
- Or8b42: acts upstream of or within, ISA PMID:14611657 | involved in, IEA; IBA
- Or13a25: acts upstream of or within, ISA PMID:14611657 | involved in, IEA
- Or9r3: acts upstream of or within, ISA PMID:14611657 | involved in, IEA
- Or8b3b: acts upstream of or within, ISA PMID:14611657 | involved in, IEA; IBA
- Or1j1: acts upstream of or within, ISA PMID:14611657 | involved in, IEA
- Or6c70: acts upstream of or within, ISA PMID:14611657 | involved in, IEA
- Or2t43: acts upstream of or within, ISA PMID:14611657 | involved in, IEA
- Or52d1: acts upstream of or within, ISA PMID:14611657 | involved in, IEA
- Or5w13 (olfactory receptor family 5 subfamily W member 13): acts upstream of or within, ISA PMID:14611657 | involved in, IEA
- Or7g27: acts upstream of or within, ISA PMID:14611657 | involved in, IEA
- Lpar2: acts upstream of or within, IDA PMID:15755723 | involved in, IEA; ISO
- Or6c65: acts upstream of or within, ISA PMID:14611657 | involved in, IEA
- Or13a26: acts upstream of or within, ISA PMID:14611657 | involved in, IEA
- Or51ah3: acts upstream of or within, ISA PMID:14611657 | involved in, IEA
- Or8b101: acts upstream of or within, ISA PMID:14611657 | involved in, IEA; IBA
- Or8k24: acts upstream of or within, ISA PMID:14611657 | involved in, IEA; IBA
- Or52e8: acts upstream of or within, ISA PMID:14611657 | involved in, IEA
- Or2g1: acts upstream of or within, ISA PMID:14611657 | involved in, IEA
- Or2ag2: acts upstream of or within, ISA PMID:14611657 | involved in, IEA
- Or4k38: acts upstream of or within, ISA PMID:14611657 | involved in, IEA
- Or1s2 (olfactory receptor family 1 subfamily S member 1): acts upstream of or within, ISA PMID:14611657 | involved in, IEA
- Or52e2: acts upstream of or within, ISA PMID:14611657 | involved in, IEA
- Gnat3 (G protein subunit alpha transducin 3): acts upstream of or within, IDA PMID:10570481 | involved in, IEA
- Or7h8 (olfactory receptor family 7 subfamily H member 8): acts upstream of or within, ISA PMID:14611657 | involved in, IEA
- Or14j4: acts upstream of or within, ISA PMID:14611657 | involved in, IEA
- Or5b107: acts upstream of or within, ISA PMID:14611657 | involved in, IEA; IBA
- Or10g1: acts upstream of or within, ISA PMID:14611657 | involved in, IEA
- Or5d45: acts upstream of or within, ISA PMID:14611657 | involved in, IEA; IBA
- Or8k25: acts upstream of or within, ISA PMID:14611657 | involved in, IEA; IBA
- Or10a3m: acts upstream of or within, ISA PMID:14611657 | involved in, IEA
- Or5as1 (olfactory receptor family 5 subfamily AS member 1): acts upstream of or within, ISA PMID:14611657 | involved in, IEA
- Or4c111: acts upstream of or within, ISA PMID:14611657 | involved in, IEA
- Or7g20: acts upstream of or within, ISA PMID:14611657 | involved in, IEA
- Or8k32: acts upstream of or within, ISA PMID:14611657 | involved in, IEA; IBA
- Or10al6: acts upstream of or within, ISA PMID:14611657 | involved in, IEA
- Or10al5: acts upstream of or within, ISA PMID:14611657 | involved in, IEA
- Kcnk2: acts upstream of or within, IDA PMID:11560940
- Or4d2: acts upstream of or within, ISA PMID:14611657 | involved in, IEA
- Drd1: acts upstream of or within, IDA PMID:14712229 | involved in, IEA
- Or6c214: acts upstream of or within, ISA PMID:14611657 | involved in, IEA
- Or4f14d: acts upstream of or within, ISA PMID:14611657 | involved in, IEA
- Or11g2: acts upstream of or within, ISA PMID:14611657 | involved in, IEA
- Or8g30: acts upstream of or within, ISA PMID:14611657 | involved in, IEA; IBA
- Gpr83: involved in, IDA PMID:27117253; IEA
- Or11h23: acts upstream of or within, ISA PMID:14611657 | involved in, IEA
- Or8b38: acts upstream of or within, ISA PMID:14611657 | involved in, IEA; IBA
- Or4c58: acts upstream of or within, ISA PMID:14611657 | involved in, IEA
- Or3a1: acts upstream of or within, ISA PMID:14611657 | involved in, IEA

GO term: G protein-coupled receptor signaling pathway
The series of molecular signals initiated by a ligand binding to its receptor, in which the activated receptor promotes the exchange of GDP for GTP on the alpha-subunit of an associated heterotrimeric G-protein complex. The GTP-bound activated alpha-G-protein then dissociates from the beta- and gamma-subunits to further transmit the signal within the cell. The pathway begins with receptor-ligand interaction, and ends with regulation of a downstream cellular process. The pathway can start from the plasma membrane, Golgi or nuclear membrane.
Identifier: GO:0007186
Synonyms: G protein coupled receptor protein signaling pathway; G protein coupled receptor protein signalling pathway; G-protein coupled receptor protein signal transduction; G-protein coupled receptor protein signaling pathway; G-protein coupled receptor signalling pathway; G-protein-coupled receptor protein signalling pathway
Parent terms: is a signal transduction
Child terms with annotated genes: sphingosine-1-phosphate receptor signaling pathway (17); G protein-coupled receptor signaling pathway, coupled to cyclic nucleotide second messenger (33); adenylate cyclase-modulating G protein-coupled receptor signaling pathway (295); phospholipase C-activating G protein-coupled receptor signaling pathway (158); G protein-coupled dopamine receptor signaling pathway (27); G protein-coupled acetylcholine receptor signaling pathway (22); G protein-coupled glutamate receptor signaling pathway (17); tachykinin receptor signaling pathway (9); neuropeptide signaling pathway (108); G protein-coupled opsin signaling pathway (8); phospholipase C-inhibiting G protein-coupled receptor signaling pathway (2); phospholipase D-activating G protein-coupled receptor signaling pathway (4); bombesin receptor signaling pathway (3); G protein-coupled purinergic receptor signaling pathway (9); G protein-coupled opioid receptor signaling pathway (21); angiotensin-activated signaling pathway (23); somatostatin receptor signaling pathway (6); cannabinoid signaling pathway (6); complement component C5a signaling pathway (4); cholecystokinin signaling pathway (3); gastric inhibitory peptide signaling pathway (2); thromboxane A2 signaling pathway (1); thyroid-stimulating hormone signaling pathway (1); follicle-stimulating hormone signaling pathway (7); luteinizing hormone signaling pathway (3); apelin receptor signaling pathway (3); leukotriene signaling pathway (5); chemokine-mediated signaling pathway (90); thrombin-activated receptor signaling pathway (10); adrenergic receptor signaling pathway (23); endothelin receptor signaling pathway (15); G protein-coupled receptor signaling pathway involved in heart process (1); calcitonin family receptor signaling pathway (11); G protein-coupled serotonin receptor signaling pathway (21); Rho-activating G protein-coupled receptor signaling pathway (6)
